# retinoid binding

Organism: Drosophila melanogaster
Source: Gene Ontology annotations
Aspect: molecular function
Evidence codes: IDA direct assay

Binding to a retinoid, a class of isoprenoids that contain or are derived from four prenyl groups linked head-to-tail. Retinoids include retinol and retinal and structurally similar natural derivatives or synthetic compounds, but need not have vitamin A activity.

Genes annotated directly (1):
- pinta (prolonged depolarization afterpotential (PDA) is not apparent): enables, IDA PMID:15917458

Further genes annotated to more specific terms (3):
apolpp, CG5958, Cralbp

Identifier: GO:0005501
Parent terms: is a isoprenoid binding
Child terms with annotated genes: retinal binding (2); retinol binding (1)
